Organism: Homo sapiens
Source: CellMarker 2.0
Tissue: Bronchus
Condition: normal

Marker genes (1):
- KRT5 (keratin 5): experiment (PMID 31015447)

Cell type: Basal cell, Bronchus
Cell Ontology: CL:0000646
Papers: Molecular subtyping reveals immune alterations associated with progression of bronchial premalignant lesions. Nature communications 2019 (PMID 31015447)
